Sowahc
Mus musculus, miEAA, NPInter mature

microRNAs (13):
mmu-miR-103-3p, mmu-miR-107-3p, mmu-miR-15a-3p, mmu-miR-15b-3p, mmu-miR-16-1-3p, mmu-miR-1907, mmu-miR-195a-5p, mmu-miR-195b, mmu-miR-322-3p, mmu-miR-497a-5p, mmu-miR-6342, mmu-miR-6353, mmu-miR-6419
